# MP:0000963 fused dorsal root ganglion

Organism: Mus musculus
Source: Enrichr library MGI Mammalian Phenotype 2017
Set type: genes associated with a phenotype

Genes (9):
- Cited2 (Cbp/p300-interacting transactivator, with Glu/Asp-rich carboxy-terminal domain, 2)
- Psen1 (presenilin 1)
- Nrarp (Notch-regulated ankyrin repeat protein)
- Dll1 (delta like canonical Notch ligand 1)
- Uncx (UNC homeobox)
- Lfng (LFNG O-fucosylpeptide 3-beta-N-acetylglucosaminyltransferase)
- Lrp6 (low density lipoprotein receptor-related protein 6)
- Tbx18 (T-box18)
- Mesp2 (mesoderm posterior 2)
